Organism: Gallus gallus
Source: miRDB v6.0
Method: targets predicted by MirTarget, scored from 50 to 100; a score above 80 is most likely real

Predicted targets, score 80 to 90 (186):
ABHD17B, ACVR2A, ANGEL1, ARB2A, ARHGAP33, ARHGAP36, ARHGEF5, ASB4, ASIC4, ATP13A4, ATRIP, BBOX1, BBX, BTBD9, C1S, CAB39, CABLES1, CABLES2, CACNA2D3, CALN1, CCNT2, CDAN1, CDKL1, CDKN2B, CLOCK,
CNDP2, COL3A1, CREM, CSRP2, DCP1A, DCUN1D4, DIP2A, DNAAF9, DOT1L, DPH7, E2F7, EIF2B3, ELFN2, ELL2, ELOVL7, ENPP1, F2RL2, FAM102A, FBXO32, FGF14, FOXO1, FRMD1, FUT9, GDAP2, GGA1,
GGA3, GLIPR2, GNA13, GPAM, GPR135, GSL, GXYLT1, HAGHL, HAPLN1, HNF4A, HPS4, HSPB11, IBTK, IFT20, IL17RA, INCENP, INKA2, INO80D, IQSEC1, ITSN2, JADE2, JAK2, KCNK10, KCTD2, KLF3,
KLHL4, KPNA3, LARP4, LBH, LIMK1, LOC107051846, LOC769317, LONRF1, LRRC55, LY75, MAF, MAGI3, MAP2K3, MED13, MEGF11, MIER2, MIPOL1, MKNK2, MLXIP, MSRB1, MYEF2, NBEAL1, NEBL, NEK6, NFE2L2,
NOC3L, NOTCH2, NREP, NRP2, NSDHL, NUDT19, OSBPL2, OSBPL9, PARD3B, PCNX1, PDE3A, PDE7B, PDIA5, PDPK1, PDS5B, PGAP1, PIGA, PIP4K2A, POMGNT1, PPIF, PPME1, PPP1CC, PRKAA2, PRKRIP1, PROSER2,
PSEN2, PTDSS1, PTPRC, RAB20, RAP1B, RFFL, RNF180, RNF38, RREB1, RSBN1L, RUFY3, SAMD12, SEC24A, SEMA5B, SEMA7A, SERBP1, SETX, SLC25A17, SLC25A37, SLC35F3, SLC6A1, SLC6A14, SLCO5A1, SLIT2, SMYD3,
SNX12, SOUL, STAC, STEAP2, STIM2, STK24, STK39, SUCO, TECPR1, TMCC1, TMEFF1, TMEM161B, TMEM170A, TMEM38A, TNFAIP8L1, TNPO1, TOR2A, TRIL, TRIM23, TROVE2, TRPC6, UBE2E2, UBE2V1, UBN2, UBR1,
UGT8L, WNK1, WNT2, WSB1, XKR6, XPNPEP1, ZBTB26, ZEB1, ZFHX3, ZNF385C, ZNF800

Predicted targets, score 90 to 100 (110):
- ABL2 (ABL proto-oncogene 2, non-receptor tyrosine kinase)
- ACER3 (alkaline ceramidase 3)
- ADGRD1 (adhesion G protein-coupled receptor D1)
- AFF4 (AF4/FMR2 family member 4)
- ANKS1A (ankyrin repeat and sterile alpha motif domain containing 1A)
- ARNTL (aryl hydrocarbon receptor nuclear translocator like)
- AvBD12 (avian beta-defensin 12)
- BLTP1 (bridge-like lipid transfer protein family member 1bridge-like lipid transfer protein family member 1)
- C16orf52 (C16orf52 homolog)
- C2orf69 (C2orf69 homolog)
- CA10 (carbonic anhydrase 10)
- CABP1 (calcium binding protein 1)
- CBFB (core-binding factor beta subunit)
- CCDC92 (coiled-coil domain containing 92)
- CCL31 (C-C motif chemokine ligand 31)
- CDS1 (CDP-diacylglycerol synthase 1)
- CHKA (choline kinase alpha)
- CRKL (CRK like proto-oncogene, adaptor protein)
- CUL4B (cullin 4B)
- CYP2C23a (cytochrome P450, family 2, subfamily C, polypeptide 23a)
- DAB2IP (DAB2 interacting protein)
- DHFR (dihydrofolate reductase)
- DLGAP3 (DLG associated protein 3)
- EFR3A (EFR3 homolog A)
- EIF5 (eukaryotic translation initiation factor 5)
- EPHB2 (EPH receptor B2)
- FAM126B (family with sequence similarity 126 member B)
- FAM167A (family with sequence similarity 167, member A)
- FAM184A (family with sequence similarity 184 member A)
- FAM234A (family with sequence similarity 234 member A)
- FAM78A (family with sequence similarity 78 member A)
- FKTN (fukutin)
- FN1 (fibronectin 1)
- FRS3 (fibroblast growth factor receptor substrate 3)
- FRYL (FRY like transcription coactivator)
- GAB1 (GRB2 associated binding protein 1)
- GABPB1 (GA binding protein transcription factor beta subunit 1)
- GATA2 (GATA binding protein 2)
- GRIA4 (glutamate ionotropic receptor AMPA type subunit 4)
- GRIK3 (glutamate ionotropic receptor kainate type subunit 3)
- H3-3B (H3.3 variant histone B)
- INSM1 (INSM transcriptional repressor 1)
- ISL1 (ISL LIM homeobox 1)
- JAG1 (jagged canonical Notch ligand 1)
- JMJD1C (jumonji domain containing 1C)
- KCNA6 (potassium voltage-gated channel subfamily A member 6)
- KCNK2 (potassium two pore domain channel subfamily K member 2)
- KDM7A (lysine demethylase 7A)
- KIAA1958 (KIAA1958)
- KIF13A (kinesin family member 13A)
- LACTBL1 (lactamase beta like 1)
- LANCL3 (LanC like 3)
- LOC107049024 (protein TsetseEP-like)
- LOC107049580 (bolA-like protein 1)
- LZTS3 (leucine zipper tumor suppressor family member 3)
- MAPK14 (mitogen-activated protein kinase 14)
- MAPK8IP3 (mitogen-activated protein kinase 8 interacting protein 3)
- MDN1 (midasin AAA ATPase 1)
- MET (MET proto-oncogene, receptor tyrosine kinase)
- MNT (MAX network transcriptional repressor)
- MPP6 (membrane palmitoylated protein 6)
- NAA15 (N(alpha)-acetyltransferase 15, NatA auxiliary subunit)
- NAV2 (neuron navigator 2)
- NCF1C (neutrophil cytosolic factor 1C pseudogene)
- NCOA7 (nuclear receptor coactivator 7)
- NEO1 (neogenin 1)
- NEUROD6 (neuronal differentiation 6)
- NF1 (neurofibromin 1)
- NKAIN4 (Na+/K+ transporting ATPase interacting 4)
- NXT2 (nuclear transport factor 2 like export factor 2)
- OCRL (OCRL, inositol polyphosphate-5-phosphatase)
- ONECUT2 (one cut homeobox 2)
- PAIP2B (poly(A) binding protein interacting protein 2B)
- PCDH17 (protocadherin 17)
- PDE10A (phosphodiesterase 10A)
- PDE3B (phosphodiesterase 3B)
- PDE8B (phosphodiesterase 8B)
- PELI2 (pellino E3 ubiquitin protein ligase family member 2)
- PHETA2 (PH domain containing endocytic trafficking adaptor 2)
- PLEK (pleckstrin)
- PLK2 (polo like kinase 2)
- PPM1E (protein phosphatase, Mg2+/Mn2+ dependent 1E)
- PRKX (protein kinase cAMP-dependent catalytic subunit PRKX)
- RELN (reelin)
- RNGTT (RNA guanylyltransferase and 5'-phosphatase)
- RPS6KA5 (ribosomal protein S6 kinase A5)
- SERTAD2 (SERTA domain containing 2)
- SGMS1 (sphingomyelin synthase 1)
- SHISA6 (shisa family member 6)
- SMAP1 (small ArfGAP 1)
- SOWAHA (sosondowah ankyrin repeat domain family member A)
- SOWAHC (sosondowah ankyrin repeat domain family member C)
- SPG21 (spastic paraplegia 21 (autosomal recessive, Mast syndrome))
- SRGAP2 (SLIT-ROBO Rho GTPase activating protein 2)
- SZRD1 (SUZ RNA binding domain containing 1)
- TBC1D8B (TBC1 domain family member 8B)
- TCIM (transcriptional and immune response regulator)
- TIAL1 (TIA1 cytotoxic granule associated RNA binding protein like 1)
- TMEM240 (transmembrane protein 240)
- TSTD1 (thiosulfate sulfurtransferase like domain containing 1)
- UBE2N (ubiquitin conjugating enzyme E2 N)
- UBE2W (ubiquitin conjugating enzyme E2 W (putative))
- UBR7 (ubiquitin protein ligase E3 component n-recognin 7 (putative))
- VEGFC (vascular endothelial growth factor C)
- WASHC4 (WASH complex subunit 4)
- WDR62 (WD repeat domain 62)
- WRN (Werner syndrome RecQ like helicase)
- YWHAB (tyrosine 3-monooxygenase/tryptophan 5-monooxygenase activation protein beta)
- ZFP36L1 (ZFP36 like 1 zinc finger CCCH-type)
- ZNF652 (zinc finger protein 652)

Transcript models since retired from RefSeq, score 80 or more (149):
- XM_004935188
- XM_004936503
- XM_004936599
- XM_004937046
- XM_004939609
- XM_004940844
- XM_004940845
- XM_004941554
- XM_004945102
- XM_004945639
- XM_004947117
- XM_004947758
- XM_004948746
- XM_015272706
- XM_015274291
- XM_015275265
- XM_015275266
- XM_015275285
- XM_015275840
- XM_015275955
- XM_015276196
- XM_015276197
- XM_015276198
- XM_015276199
- XM_015276200
- XM_015276201
- XM_015276535
- XM_015276536
- XM_015276549
- XM_015276724
- XM_015277823
- XM_015277828
- XM_015278173
- XM_015278174
- XM_015278175
- XM_015278176
- XM_015278177
- XM_015278178
- XM_015278179
- XM_015278362
- XM_015278363
- XM_015278437
- XM_015278509
- XM_015278634
- XM_015279053
- XM_015279494
- XM_015279666
- XM_015279667
- XM_015279699
- XM_015279754
- XM_015279986
- XM_015280060
- XM_015280061
- XM_015280438
- XM_015280480
- XM_015280698
- XM_015280885
- XM_015281265
- XM_015281305
- XM_015281844
- XM_015281845
- XM_015281846
- XM_015281968
- XM_015282378
- XM_015283108
- XM_015283123
- XM_015283456
- XM_015284398
- XM_015284475
- XM_015284477
- XM_015284478
- XM_015284479
- XM_015284480
- XM_015284481
- XM_015284482
- XM_015284946
- XM_015285478
- XM_015285499
- XM_015285500
- XM_015285501
- XM_015285518
- XM_015285519
- XM_015286013
- XM_015286014
- XM_015287395
- XM_015287743
- XM_015287964
- XM_015288333
- XM_015288338
- XM_015288343
- XM_015288658
- XM_015288709
- XM_015288859
- XM_015289227
- XM_015289465
- XM_015289467
- XM_015289468
- XM_015290375
- XM_015291472
- XM_015291475
- XM_015291476
- XM_015291477
- XM_015291478
- XM_015291479
- XM_015291481
- XM_015291482
- XM_015291483
- XM_015291484
- XM_015291600
- XM_015291601
- XM_015291603
- XM_015291604
- XM_015291850
- XM_015291897
- XM_015293232
- XM_015293331
- XM_015293455
- XM_015293464
- XM_015293465
- XM_015294063
- XM_015294268
- XM_015294508
- XM_015294509
- XM_015294808
- XM_015295704
- XM_015296376
- XM_015296644
- XM_015296647
- XM_015296899
- XM_015297549
- XM_015297816
- XM_015298378
- XM_015298876
- XM_015298976
- XM_015299064
- XM_015299865
- XM_415108
- XM_415449
- XM_415453
- XM_415537
- XM_417330
- XM_417344
- XM_418494
- XM_419869
- XM_420344
- XM_420402
- XM_421228
- XM_422703
- XM_424827

microRNA: gga-miR-128-3p
